Gene set: L1 arrest WBPhenotype:0000081
Species: Caenorhabditis elegans
Database: WormEnrichr library Phenotypes WormBase 2018
Set type: genes associated with a phenotype

Genes (113):
- 21ur-15013 (ncRNA)
- acn-1 (Inactive angiotensin-converting enzyme-related protein)
- acs-1 (Medium-chain acyl-CoA ligase ACSF2, mitochondrial)
- act-5 (Actin)
- ama-1 (DNA-directed RNA polymerase II subunit RPB1)
- ascc-1 (K Homology domain-containing protein)
- asna-1 (ATPase asna-1)
- bli-4 (Endoprotease bli-4)
- C08F8.10 (ncRNA)
- C27A2.12 (Histidine acid phosphatase)
- ceh-51 (Homeobox protein ceh-51)
- chaf-2 (CAF1B/HIR1 beta-propeller domain-containing protein)
- chn-1 (E3 ubiquitin-protein ligase CHIP)
- chp-1 (Cysteine and histidine-rich domain-containing protein 1)
- cox-6A (Cytochrome c oxidase subunit 6A, mitochondrial)
- cup-5 (Polycystin cation channel PKD1/PKD2 domain-containing protein)
- dpl-1 (Transcription factor dpl-1)
- dyn-1 (Dynamin)
- eat-4 (Major facilitator superfamily (MFS) profile domain-containing protein;putative vesicular glutamate transporter eat-4)
- egg-6 (Leucine-rich repeat-containing protein egg-6)
- egl-15 (Myoblast growth factor receptor egl-15;receptor protein-tyrosine kinase)
- egl-18 (Putative transcription factor egl-18)
- eif-1 (SUI1 domain-containing protein)
- eif-2beta (Eukaryotic translation initiation factor 2 subunit 2)
- elo-5 (Long chain fatty acid elongase 5)
- elt-2 (Transcription factor elt-2)
- emb-11
- emb-4 (AAA_12 domain-containing protein;DNA2/NAM7 helicase-like C-terminal domain-containing protein;Intron-binding protein aquarius)
- eps-8 (SAM domain-containing protein;SH3 domain-containing protein)
- fkh-2 (Forkhead box protein fkh-2)
- fzr-1 (Fizzy-related protein homolog)
- glp-1 (glp-1/Notch intracellular domain)
- gpb-1 (Guanine nucleotide-binding protein subunit beta-1;WD_REPEATS_REGION domain-containing protein)
- hmgr-1 (3-hydroxy-3-methylglutaryl coenzyme A reductase)
- homt-1 (Alpha N-terminal protein methyltransferase 1)
- hpo-26 (CC domain-containing protein)
- hsf-1 (Heat shock transcription factor hsf-1)
- hsp-1 (Heat shock protein hsp-1)
- hsp-4 (Endoplasmic reticulum chaperone BiP homolog;Heat shock 70 kDa protein D)
- inx-6 (Innexin-6)
- ire-1 (Serine/threonine-protein kinase;non-specific serine/threonine protein kinase)
- kgb-1 (GLH-binding kinase 1)
- lag-1 (Suppressor of hairless protein homolog)
- lag-2 (Protein lag-2)
- lat-1 (Latrophilin-like protein 1)
- let-23 (Receptor tyrosine-protein kinase let-23;receptor protein-tyrosine kinase)
- let-418 (Protein let-418)
- let-502 (Rho-associated protein kinase let-502)
- let-552
- let-767 (Very-long-chain 3-oxooacyl-coA reductase let-767)
- let-79
- let-80
- let-81
- let-82
- let-83
- let-85
- let-86
- let-87
- let-88
- let-89
- let-90
- lin-37 (uncharacterized protein)
- lin-54 (CRC domain-containing protein;Protein lin-54)
- lin-9 (Protein lin-9)
- lpin-1 (LNS2/PITP domain-containing protein)
- mdt-15 (Mediator of RNA polymerase II transcription subunit 15)
- mep-1 (MOG interacting and ectopic P-granules protein 1)
- mig-6 (Papilin)
- mlt-11 (Papilin)
- mup-1
- nhr-67 (Nuclear hormone receptor family member nhr-67)
- pdi-6 (Protein disulfide-isomerase A6 homolog)
- pes-1 (Forkhead box protein pes-1)
- pfas-1 (putative phosphoribosylformylglycinamidine synthase)
- pha-1 (F-box domain-containing protein;FTH domain-containing protein)
- pha-2 (Homeobox protein HEX homolog pha-2)
- pmk-1 (Mitogen-activated protein kinase pmk-1)
- pop-1 (Protein pop-1)
- prx-12 (Peroxisome assembly protein 12)
- prx-13 (Peroxisomal membrane protein PEX13)
- prx-19 (Putative peroxisomal biogenesis factor 19)
- prx-5 (TPR_REGION domain-containing protein)
- prx-6 (Peroxisomal ATPase PEX1)
- pun-1
- pxl-1 (Paxillin homolog 1)
- R05D3.8 (Putative RNA-binding protein R05D3.8)
- rfp-1 (E3 ubiquitin-protein ligase bre-1)
- rpl-19 (Large ribosomal subunit protein eL19)
- rpl-22 (Large ribosomal subunit protein eL22)
- rps-8 (Small ribosomal subunit protein eS8)
- rpsa-1 (Small ribosomal subunit protein uS2)
- sca-1 (Calcium-transporting ATPase)
- sec-15 (Exocyst complex component 6)
- sec-5 (Exocyst complex component 2)
- sep-1 (Separin homolog sep-1)
- skr-10 (Skp1-related protein)
- skr-7 (Skp1-related protein)
- skr-8 (Skp1-related protein)
- skr-9 (Skp1-related protein)
- sptl-1 (Serine palmitoyltransferase 1)
- syx-5 (Putative syntaxin-5)
- T09B4.2 (Torsin-1B)
- tbx-2 (T-box protein 2)
- ubc-1 (Ubiquitin-conjugating enzyme E2 1)
- ubc-9 (SUMO-conjugating enzyme UBC9)
- unc-37 (Transcription factor unc-37)
- unc-70 (Spectrin beta chain)
- vav-1 (Protein vav;Protein vav-1)
- vha-6 (V-type proton ATPase 116 kDa subunit a 3)
- wts-1 (Serine/threonine-protein kinase WARTS homolog)
- xbp-1 (X-box-binding protein 1)
- Y71G12B.30 (Serine/threonine-protein phosphatase)
- ZK637.18 (pseudo)
